Transcription factor: Fabp4 (fatty acid binding protein 4, adipocyte)
Species: Mus musculus
Database: TFLink, small-scale evidence

Targets (1):
- Ckm (creatine kinase, muscle): inferred by curator [ORegAnno]; PMID 26578589, 8474439
